Organism: Caenorhabditis elegans
Source: Alliance of Genome Resources disease annotations
Evidence codes: IEA electronic annotation

Associated genes (2):
- hxk-1 (Phosphotransferase): implicated via orthology, IEA based on GLK1 (Sce)
- ins-1 (Insulin-like peptide INSL5): implicated via orthology, IEA based on Ins2 (Mmu)

Further genes annotated to more specific terms (5):
tra-1, lsl-1, irk-2, hxk-3, irk-3

Disease: neonatal diabetes mellitus
A diabetes mellitus that is characterized by hyperglycemia occurring within the first 6 months of life.
Identifier: DOID:11717
Synonyms: diabetes mellitus syndrome in newborn infant; neonatal diabetes
Parent terms: is a Infant, Newborn, Diseases; is a diabetes mellitus
Child terms with annotated genes: transient neonatal diabetes mellitus (3); neonatal diabetes mellitus with congenital hypothyroidism (1); permanent neonatal diabetes mellitus (5)
